regulatory ncRNA-mediated post-transcriptional gene silencing
Candida tropicalis MYA-3404, Gene Ontology annotations

A posttranscriptional gene silencing pathway in which regulatory RNAs elicit silencing of specific target genes, either by mRNA destabilization or inhibition of translation.

Identifier: GO:0035194
Synonyms: ncRNA-mediated post-transcriptional gene silencing; posttranscriptional gene silencing by RNA; RNA-dependent post-transcriptional gene silencing; RNA-mediated post-transcriptional gene silencing; RNA-mediated posttranscriptional gene silencing
Parent terms: is a post-transcriptional gene silencing; is a regulatory ncRNA-mediated gene silencing
Aspect: biological process
Evidence codes: IEA electronic annotation

Genes annotated directly (2):
- AGO1 (Ago1p): acts upstream of or within, IEA
- DCR1 (ribonuclease III): acts upstream of or within, IEA
